Organism: Homo sapiens
Source: Enrichr library Jensen TISSUES
Set type: genes or proteins expressed in a tissue or cell type
Resource: http://tissues.jensenlab.org/

Genes (10):
AGR3, ARNT2, ATOH8, ATP6V1B2, BLOC1S5, CSNK1G3, NUP107, OST4, SLC2A10, SLC2A6

Gene list: Swim_bladder
